ARNT2 (aryl hydrocarbon receptor nuclear translocator 2)
Homo sapiens, ChEA3 tissue library, breast

Content: genes co-expressed with the factor in samples of this tissue

Co-expressed genes (300):
OR52P2P, RP13-34L8.7, CTC-431G16.3, RP11-57A19.4, AC138647.1, RP11-260N14.1, TUBB2B, RPSAP17, RP11-467J12.2, AC114755.4, RP11-350G8.4, OR10A2, RP11-451O13.1, DNM1P49, CLK4, MTCO3P41, RP11-435I10.6, OR7E1P, RP11-431K24.2, PGA4, FEN1P1, RP11-241I20.1, OR4F1P, AC009500.2, PANX3,
RP11-335E14.1, RP11-347C12.8, LMAN1L, CSPG4P5, SIGLEC18P, HMGB3P19, AC012362.3, WFDC13, RP11-471B18.1, RP11-645C24.4, RADIL, IFNNP, SUB1P2, YWHABP1, TRBV22-1, ST13P5, RGP1, RP11-810P12.1, ALG1L13P, RP11-2L13.1, MARK2P13, DUSP5P2, DDX18P6, PPIAP19, ZNF256,
HLA-DPA3, GFY, OR7E15P, RP11-121C6.4, GSTM4, AL022344.2, RPL26P34, RP11-126F18.2, CTD-2197M16.1, PCNAP1, SNRPGP3, CEACAMP11, TRIM50, CYP4F24P, RPL21P112, RP5-965K10.3, RYR1, CHCHD4P3, OR9I2P, RP3-384D21.2, MTATP6P21, IGHVII-26-2, NRBF2P4, KRT8P13, RP11-146P2.1,
HNRNPCL3, AC013442.1, AP000436.4, NOS2P1, MTCO3P35, ZNF426, CYP4A26P, KCNQ2, DUX4L7, RP11-560L11.1, KLF17P2, RP11-353J17.3, OR2L3, LL22NC03-84E4.13, RPL22P19, CHRND, IGLV3-26, RP11-822E23.4, PDE6C, CUL1P1, FAM86B3P, RP11-547L9.1, MIOXP1, GOLM2P1, USP17L27,
USP17L28, USP17L29, USP17L30, RP11-19P22.6, MTATP6P22, RPSAP62, OR5D16, CHCHD2P5, ENPP7P13, FSCB, SCP2D1, KRT18P2, IGLV3-13, CTD-2007F2.1, WBP1LP10, RPL29P30, FOXN3P1, CNOT4P1, RP13-75G22.1, RPS6P23, BANF2, HIPK4, NELFA, RP11-378I6.2, RP11-666O2.1,
OTOL1, FTLP5, RP11-325P15.1, TTLL2, RP11-407N8.4, RLBP1, CH17-8C20.4, RPS2P2, RP11-347J14.4, CST11, ZNF557, RP11-274J7.3, SLC16A1P1, RP11-822E23.5, USP17L24, USP17L25, USP17L26, TPTE2P3, RPL31P47, PGA3, AC026369.1, RP11-885B4.2, BSNDP4, FBXO31, ADAM6,
RP11-697E2.12, OR2N1P, RP11-174F8.1, RP5-1053E7.3, RP11-1114A5.6, RP11-153M7.1, OR5B19P, CH17-333M13.1, OR7E105P, TMEM114, BIN1, DEFB107A, RP11-736K12.1, RP11-72M10.8, OR10AC1, DUX4L20, DUX4L22, DUX4L23, DUX4L24, IFNL4P1, RP11-643N23.1, ISCU, LHX3, OR4N1P, ZNF343,
NUBP1, HTR1D, WFDC10A, RP11-395M19.1, PIGZ, CYP3A51P, NPAS1, GFRA4, RP11-51L5.4, TAS2R42, FAM90A17, OR11H6, TIMM21, HNRNPA1P17, AC079776.4, DEFB107B, NPAP1P2, OR4X2, RP11-810K23.6, RP11-16O13.1, ZNF707, RP11-19P22.2, TRIM34, MTND6P6, RASSF5,
KIF2B, GS1-111G14.1, GSC, RPL4P1, AC006466.5, IGHVIII-26-1, TLX1, LEUTX, AC012454.4, CTD-2206N4.4, AP000654.5, KCNJ9, RP13-580B18.1, RP11-1109M24.15, ABR, CEACAMP10, RP11-420A21.1, TPK1, RP1-43O17.2, UBTFL1, FOXN4, HS3ST6, PGLYRP4, OR4K14, MTND5P25,
STK11IP, RP11-462H3.2, RPSAP63, CD5, HAUS4P1, OR4C12, KIAA1755, NAALADL1, OR52E6, AC092642.1, TACR3, MTCO3P45, LRTM2, DSTNP2, SPN, AC005351.1, TAS2R5, RP11-15B24.3, KCNS2, UNCX, TMPRSS11BNL, RNF112, DNM1P34, CSPG4P4Y, ZPR1P1,
CSPG4P3Y, RFPL4AP1, ZNF454, FKBP6, GOLGA8R, ZNF230, SLC2A7, CYP3A7-CYP3A51P, TATDN3, KRTAP10-7, SLC22A8, COQ8A, RP11-15J10.8, RP11-566K19.5, CH17-164J11.1, OR4A16, REC114, CCND3P1, RPL13AP17, MLIP, MRPS18AP1, ATP6V0D1, OR10A7, C1QL2, POMGNT2,
RP5-828K20.1, RP11-627D16.2, EIF4A3P1, VRTN, PPATP1, LRRC37A7P, HSD11B2, CTD-2515H24.1, SFTPB, KIRREL3, SLC2A3P2, HHIPL1, OR51H1, SPNS2, RP11-692C23.1, ARL2BPP3, RP11-457M11.6, GDF3, ELOA2, IGHV3-50, DSCAML1, RP11-104C4.2, AC105339.1, SPRR4, RP11-267N12.2
